GO term: fatty acid transmembrane transporter activity
Species: Sus scrofa
Database: Gene Ontology annotations
Description: Enables the transfer of fatty acids from one side of a membrane to the other. Fatty acids are aliphatic monocarboxylic acids liberated from naturally occurring fats and oils by hydrolysis.
Identifier: GO:0015245
Synonyms: fatty acyl transporter activity
Parent terms: is a monocarboxylic acid transmembrane transporter activity; is a lipid transmembrane transporter activity
Child terms with annotated genes: long-chain fatty acid transmembrane transporter activity (12); short-chain fatty acid transmembrane transporter activity (1)
Aspect: molecular function
Evidence codes: IBA biological aspect of ancestor; IEA electronic annotation

Genes annotated directly (3):
- MFSD2A (MFSD2 lysolipid transporter A, lysophospholipid): enables, IBA; IEA
- SLC27A1 (solute carrier family 27 member 1): enables, IEA
- SLC27A5 (solute carrier family 27 member 5): enables, IEA

Further genes annotated to more specific terms (10):
UCP2, SLC27A6, ABCD3, ABCD2, ABCD4, ABCD1, SLC27A4, SLC2A1, SLC5A8, FABP4
